Organism: Homo sapiens
Source: ChEA3 tissue library, hematopoietic
Content: genes co-expressed with the factor in samples of this tissue

Co-expressed genes (300):
KLF6 FOSB JUN PPP1R15A MCL1 ANXA1 CSRNP1 KLF2 IER2 RGCC PER1 ZC3H12A PTGER4 H1-10 VIM IFFO2 PIM3 DUSP1 GAL3ST2 MYADM JUND H3-3B JUNB ZFP36 GNA15
PLK3 FBRS LMNA MIDN TNFAIP3 ETS2 ADGRE5 HCAR3 FOSL2 SPATA2L RALGDS RP11-488L18.4 NEU4 TRIB1 CHPF2 RIN3 PPP1R15B UBC FOS SPNS2 RHOB NFKBIZ MYO15B PLEKHM2 TSC22D3
ELF4 STX11 PTP4A1 SERTAD2 LENG8 BHLHE40 CCNL1 CARD9 DUSP10 TBC1D9B ACTR1B MAPK8IP3 HDAC10 NFKBIA KLF4 PPAN-P2RY11 MEF2D CICP14 PNPLA2 ARHGAP4 UBALD1 KRT17P2 BTG1 CH507-42P11.8 CITED2
CST3 ANAPC2 MID1IP1 RELA SGK1 KLF13 HSPA5 NPEPL1 CLCN7 SF1 MBOAT7 CRIP1 PDCD1 RELT PKD1P1 BRD2 AHR ITPRID2 LRCH4 ACADVL ZYX ZFAND5 RHPN1 CD83 METRNL
MAFK DLG4 RP3-431A14.4 MAP7D1 TRAF4 RNASET2 RRAD TGOLN2 BTG2 HOXB2 INPPL1 ACAP3 GADD45B ITM2B RP11-1212A22.1 MAN2C1 CLASRP MAFB ATXN1L OSBPL5 RNPEPL1 CXCL2 CHMP4B CYTIP PELI1
STAC3 PHLDA1 FMNL1 S100A10 ARL8A SQSTM1 RPL26 RP11-12A2.1 TMEM259 FGFRL1 TPT1 PLXNB2 RNF130 GABARAPL1 SLC75A1 CXCL3 OS9 PARP10 HOXB3 ZNF598 EMP3 AC093162.5 RALY EFHD2 NCOR2
NOP53 AKIRIN2 HLA-A LUZP1 NFIL3 KDM2A ATG16L2 HOXB1 H2BC20P SRSF5 RP11-958N24.1 ZNF185 SSH3 PTGER2 COL4A5 WDR45B FRAT1 CSNK1D DDX3X TRA2B CPXM1 MAPKAPK2 RAB5C CCL3 AHNAK
UBALD2 REXO1 RPL23AP42 HSPA1B ZNF219 GRIK5 CIC SUN2 TMSB10 AKIRIN1 CXCL8 USF2 IGKV1-22 KDM5C ATP6AP1 HOMER3 ARHGEF1 HLA-C ZDHHC8 PTTG1IP CD99 CYBA DCAF15 PLCB2 FAM53C
MAN2B1 TREM1 RELB DUSP8 PURB CDKN1B HCAR2 SYNGAP1 HNRNPL NLRP3 USP20 WASH5P CCDC188 ATN1 PLEKHO1 KRT17P6 SLC38A10 BCL3 DPP7 KCNAB2 PPTC7 RPS24 GPR183 CD1E ACIN1
CORO1B BCL6 HLA-B HLX LTB4R2 ARHGEF2 EIF1 OTUD1 EIF4H AKT1 PLXND1 SH3BP1 IER5 RPL37 ABHD12 RP11-398A8.1 LMF2 MXD4 ARID5A PHF1 CREG1 DDX39B DLST TICAM1 LGALS2
IRF2BP2 PRR14 FURIN PRAM1 VSIR SLC17A9 H2BC21 SRRM2 ARRDC1 PPP2CA CFD TAMALIN AIFM3 RNF166 RAB35 SPI1 RNF220 CLIP2 OSR2 ATXN7L3 TYMP ZNF316 MYO1G CEBPD HHEX
NKX2-3 CTSH IGLVIVOR22-2 PBXIP1 ERF KLF16 TRAV28 ARHGDIA DASS-397D15.4 HLA-DRB1 MLLT6 RPL22 UBQLN1 HLA-DRB8 STAT6 DMXL2 TNRC18 TSC22D1 RPS2P5 CFP SOCS3 UBAP1 PBX2 PIEZO1 CIRBP

Transcription factor: ATF3 (activating transcription factor 3)
